RBBP4 (RB binding protein 4, chromatin remodeling factor) (part 5 of 5)
Homo sapiens, GTRD 20.06

Method: at least one ChIP-seq meta-cluster of the factor in the promoter, -1000 to +100 bp from the transcription start site

Bound genes, continued:
ARMH3, GALNT7, RUSF1, PHLPP2, GPR160, USP39, ANKRD20A3P, CFAP52, GTF2H2C, ARHGEF40, RPS3AP26, YPEL3, IGLV5-45, CAP1P2, LRRC74B, PAWRP1, PHAF1, ZNF667-AS1, ENSG00000230084, VEGFA, GALNT12, NSMCE2, ERCC6L2-AS1, ADH5, CLDND1,
GMPSP1, DGCR2, FOCAD, VMP1, TRAPPC2, ZNF395, DLX1, ENSG00000259522, NRIP1, IL4R, ENSG00000272273, ZNF613, H3C9P, AL021578.1, ENSG00000255966, PANK1-AS1, ENSG00000272662, ENSG00000267140, KIFBP, ENSG00000253549, UFM1, RNF2, CORO1B, AC105384.1, PIMREG,
CAVIN2, JPT2, NPR1, ARPC3, WSCD2, ZNF135, GLMN, POLRMTP1, TSNAX, TOP1MT, ENSG00000247199, ENSG00000232504, ENSG00000272524, AARSD1, RFC3, PRAC2, JTB-DT, ENSG00000279753, MRPL17, PSRC1, AL122125.1, ANKRD18B, RPL26L1, BAMBI, PSMA5,
YEATS2, TAF12, RTEL1-TNFRSF6B, C10orf88, LGALS8-AS1, KDSR, KRR1, IGFBP2, TSPAN3, ENSG00000235911, ENSG00000245059, LOC124906380, LINC03065, MIR27A, SLC26A4, P2RX5, HYCC1, PRKCA, LSM14B, FRMD8, RN7SKP235, LINC00667, KDM2A, RING1, RNA5SP158,
IL5, MAVS, AQP4-AS1, NPY1R, SH3YL1, CFAP410, TMEM209, MSMO1, MARCHF8, PECR, DBT, CATSPER1, GTF3C2, MGLL, EPS15, AC020910.5, MRPL24, SLC41A3, B4GALT1, XPNPEP1, ENSG00000272139, ENSG00000227589, LRRC8C, TMEM39B, CTSB,
S100A6, ZNF445, ENSG00000262099, AK4, FRS2, RNF185, NDUFA3, DEPP1, SDHAF2, TXNDC12, CCL3-AS1, PDE7B-AS1, TMEM44, AC092810.3, ZDHHC1P1, ZSCAN12, FRAT2, AL137060.3, RNA5SP55, ENSG00000228323, GABARAPL1, RNF11, XBP1, AC007601.2, RNF5,
ILKAP, ZNF649, ENSG00000279015, IFT22, PDLIM5, REEP1, SFXN4, PDCD7, ZNF845, FAM124A, ENSG00000273155, RFC2, ENSG00000271040, SCAF4, VPS13A, IFT80, NANS, JMJD4, LUZP1, SLC9A8, ZNF697, OR51F1, ENSG00000253477, MIA2-AS1, LINC01623,
ENSG00000213228, ETV5, ALYREF, SCGB1C2, KCNC2, STARD4, NUDT19P4, ENSG00000204055, PPP1R9B, ZDHHC4, ENSG00000250770, FBXO38, LOC100419928, ENSG00000270024, KLF2, PNMA8C, FAM66B, AC114803.1, LINC01629, ENSG00000279877, TMCO1, FAM88E, PLSCR1, TRAPPC2B, RPL3,
ENSG00000273299, SLC35A2, THSD7A, ABI1, HIP1R, SKIC2, ENSG00000274884, SCN9A, ENSG00000265818, TMEM134, IGLV11-55, MBTPS2, HSPD1, NKAIN3, EXTL3, ENSG00000268133, AHCY, YAE1, ENSG00000260778, KRCC1, TOP1, COL6A2, RSU1, KRTAP4-1, XRCC3,
CCNYL1, SMARCAD1, HDGFL2, FST, DIAPH1, HSD17B14, POLR1G, ZNF451, SNORD58B, MAP3K11, PINK1, LINC01829, DNAJA2-DT, SHLD3, RBMS1, PCM1, THAP2, MAIP1, CALML6, TMEM181, SLC44A2, MBD3, RPL23AP5, AC016027.1, PCDHGC3,
SELPLG, ENSG00000228082, ENSG00000283143, PCGF1, PCBP3, UBE2K, PIK3C3, RPL19, AC114489.1, RPLP0P12, CLTC, SCN5A, THPO, CFAP54, ENSG00000204060, LINC01140, LRP6, EFHD1, DGAT1, AARS1, TRAJ35, MYH3, LYRM9, ENPP7P7, COG6,
DTNA, VOPP1, AC009163.4, TMEM67, FGF14-IT1, UBA52, ISM1, ZNF776, AIPL1, ERVK3-1, GPX8, PROK2, DNAH6, RDX, ENSG00000251151, DGCR8, ADGRL1, TOM1L2, RNU6-1309P, DNAAF9, ZDHHC1, SF3B6, GHRL, LSP1P4, NUP50,
SNAPC4, TMEM33, SLC16A2, AC007375.3, CCDC88B, UBTF, MTMR7, TMEM267, ENSG00000271616, SUGCT, SNORA80D, FAHD2A, SNX17, DDR1, CABP1-DT, ATP6V0C, ENSG00000273154, COPS3, ENSG00000223804, NELFA, RWDD1, AC007563.2, MED16, KIAA0319L, ENSG00000245322,
SH3BP2, TPM3, GKAP1, ZNF23, RPL41, MSL2, MIR5188, KDM8, FSBP, SNHG29, TMEM41A, RUNX3, ENSG00000258503, C19orf48P, LAMTOR5, PYCR2, LSM11, ENSG00000250568, UBQLN1-AS1, PPP1R16B, PPEF1, SDHAP2, NLGN1, PRMT2, MORC4,
C17orf75, KIN, ENSG00000254780, MOCS2-DT, BCL6, LRRC37A5P, ENSG00000111850, LINC01587, NDUFB10, PLEKHA3, REL-DT, SEC23IP, NSUN6, MYL4, FAM151B, ENTPD8, AC051619.7, GABPA, SEPTIN7P13, GPHRA, CCDC137, INSM2, TCF7L2, FHL2, MAP2K4P1,
SPARCL1, AC092431.1, ENSG00000272994, MIR181A2HG, NIFK-AS1, FUBP1, LRP12, ROCK1, LINC02473, SNORD49A, RANGAP1, CHD2, FBXO36, ARMC6, LINC01013, ZNF813, ZNF26, DTWD1, HILPDA-AS1, ENSG00000242242, YBX3, CDC42SE1, POLG2, CGRRF1, LDLR,
IWS1, AC231533.1, ATP6V0CP3, CABP1, PMPCA, ACTA2, PINX1, LRIG1, ENSG00000279340, MVB12B, ATP6AP1-DT, ADORA1, LMAN2, PAQR4, DET1, ENSG00000273536, RNF182, RPL34, CLIP2, CCN3, SNRNP35, SUDS3, HDAC5, MDS2, ZNF787,
CIAO2A, THAP1, TSPAN11, THAP3, LYRM4, WDR41, RNU6-563P, AP1AR, ZBTB26, SNX33, MTF2, ISCU, VWA8-AS1, AC005696.1, U47924.2, EI24, ZMAT4, AC011450.1, AC023137.1, GRSF1, TMEM40, LOC100129344, ZFHX4, CORO7, HIF1A,
POU4F1, TRAPPC2L, ZNF775, EN2-DT, ENSG00000253669, ENSG00000267110, UTP3, PABPC4, AC010325.2, RPL17-C18orf32, SDHD, LDHC, NEK2, ENSG00000272146, ZNF37BP, IGLV1-44, AC134312.6, ZNF627, GPAA1, MTHFS, ARF6, UBL4A, ZNF821, RASSF3-AS1, CCDC142,
CBLN3, ENSG00000278324, SEZ6, ENSG00000232259, ZC3HAV1, TMEM106C, MAP1LC3B, ENSG00000236021, REPS1, SH3RF1, EFHD2, AC027514.1, PEX19, PASK, ZFYVE9, HSD17B7P2, ACSF2, TMUB1, PPIP5K2, PSMC3IP, ZNF593OS, DDX47, ZNF133, LINC02723, CRNKL1,
HLCS, AC005740.4, PTBP1, EXOSC8, HGS, AC062015.1, NEK6, MAPK3, BRD1, UBXN11, STXBP5-AS1, DNAH9, RBBP8, CRTAP, RNF157, FAM120A, APCDD1L-DT, ENSG00000279988, LINC02880, FKBP14, TRAF1, COTL1, TXNRD1, ERCC1, ENSG00000267654,
TOP2A, DTYMK, ENSG00000223653, H4C2, S100PBP, NOSIP, COL13A1, PPM1K, TMTC2, USHBP1, AC118754.2, NPDC1, DECR1, CYB561A3, SNORD38B, SMAD4, RPL10A, ENSG00000237854, CATSPERD, ENSG00000176912, ENSG00000260669, MAFTRR, Z97205.2, RRAS, ENSG00000283162,
TIGD6, OXA1L, AC118658.1, HROB, ATP6V1D, RDH16, PPP4R3A, POP5, HPF1, ZNF530, EDC3, GLA, METTL21EP, AC127522.1, BMPR1B, ISG20, IGLV9-49, AC010768.2, ADGRA3, ENSG00000216753, ENSG00000279886, MTNAP1, XRN1, RPP14, BCKDK,
RAVER2, SDHAP4, DENND1A, ZNF738, SPDL1, TRMT13, ENSG00000205579, CENPS, ENSG00000227790, SLC7A2, ZNF669, ATF3, PTRH1, NSG2, ENSG00000250519, QTMAN, INTS10, MIR4681, FBXL17, TMEM214, ENSG00000177418, SUPV3L1, ENSG00000277542, ENSG00000272282, DLGAP4,
PKDCC, NABP2, USP47, ATP2A2, RHOBTB2-AS1, MTO1, MEX3C, IFT46, ENSG00000250914, BX470209.1, OSGIN1, NDUFS2, RBM4B, NTN4, COX4I1, ANKRD13A, IFT74, PARP6, DNAJC17, ATXN3, DENND5A, CNOT8, CLHC1, PDZD2, ATG16L2,
AC093702.1, ELOVL2-AS1, ENSG00000232756, RPL13, USP11, LAMP1, ENSG00000228903, UQCC2, PATL1-DT, ENSG00000254286, DCAF7, KCNQ2, NEURL1, CNGA3, ST3GAL6, CNOT1, HIBADH, PEX3, G3BP2, GPRC5C, ENSG00000187103, ENSG00000280406, RAP1GDS1, ATP5MC2, ATF1,
SEC24B, LRCH1, SERTM1, SH2D3C, PCNP, DDX17, WHAMM, PET100, MIR3659HG, ENSG00000229672, AC090826.2, GPRIN1, ENSG00000249245, CACFD1, SPOCD1, SNRK, ZNF654, TMED10, ANXA7, ZNF543, MRPL2P1, CEPT1, USP2-AS1, ENSG00000282218, GBA1LP,
TAT-AS1, UGT8, ENSG00000257327, RNF19B, AL021920.1, EBF2, ENSG00000272277, PIAS1, MRFAP1L1, PROX1-AS1, UNKL, LINC02199, R3HDM2-DT, MIR567, SPIRE1, ENSG00000231424, ENSG00000251529, GAS1, MRPS7, THAP11, ENSG00000271991, TNRC6C, DOK7, SNX19, RHBDD3,
ENSG00000268400, DARS1-AS1, ENSG00000245552, IFT88, EVC2, DPYD, IREB2, OLA1, SP8, UFC1, CSTF2T, C17orf113, RUSC1, ENSG00000251445, ENSG00000231916, FEM1A, BMS1P1, TRIM24, CTBP1, SLC27A5, LAMB2, GNL3, ENSG00000184220, SDHAP3, DCAF16,
MED11, ALOX15P2, KLF4, NSA2, RMRP, SPRING1, CLCN3, HEATR5B, KCTD3, CFAP20, ENSG00000234193, ENSG00000280333, RNASEH2A, DPY19L4, ENSG00000283659, NUFIP2, FAAP20, MAPK7, CFAP184, ACOT2, OGFOD3, PPP1R12B, AC025437.4, XPO4, PRKAA1,
ENSG00000253618, RNU1-1, KLF6, SNORD13, DDX27, ENSG00000271335, MPC2, ENSG00000267002, EIF4A2, AC008438.2, LUC7L2, HMGA1, SMPD2, TBC1D14, ENSG00000253086, ENSG00000270605, AC145124.1, SNRPD3, CCDC43, VTRNA1-2, RMC1, USP32, RAPGEF6, SOCS6, CDC42EP4,
RMND5A, RASA3, TROAP, MARVELD1, IST1, ASH1L, ENSG00000274760, MRPL3, TSC22D2, SLC40A1, Z97653.1, IGLV1-40, DENND2C, PDS5B, ENSG00000234379, ALPK2, TMCC1, ANKRD13C, SPTBN1, ENSG00000186369, SLC71A2, TOB1, ENSG00000244300, H4C16, RBMS2,
BCAM, AC080013.5, CRX, BBS12, LZTS2, UBE2S, ENSG00000259370, PSMD8, NAMPT, TM2D1, ENSG00000111671, ZNF295-AS1, ATP6V0D1, CXCL8, GMPPA, KHDRBS1, RXFP3, BABAM1, DTD1, PDLIM2, TFRC, ZNF189, LASP1, DACT3, SPEG,
METTL1, CDC20, KCNMB4, RNPS1, MIR3142HG, CNOT9, TYW3, TEX53, PKN3, KCTD16, LOC105372988, CDKL1, SF1, HAUS5, TBC1D13, ABCB7, CCKBR, PTPRO, RNVU1-3, RMI2, RC3H1, AC084781.1, RHOJ, ENSG00000259060, LOC124905119,
FAM114A2, SNCAIP, CHTOP, DDAH2, AC026202.2, DLC1, APTX, RPL32P3, ALG5, FOLR1, PLEKHM3, NGRN, AP000821.1, USP43, VHL, BNIP3L, FAM221B, PGBD1, ENSG00000215154, DUSP8, EXOC2, ENSG00000280440, EEFSEC, CLYBL, SCMH1-DT,
NFKBIA, ENSG00000262691, LMNB1-DT, PDGFRB, SMIM29, SOX2-OT, ENSG00000253893, PIPOX, RIMKLB, PABPC1, SNX2, USP46-DT, STXBP5, FAM199X, ATP6V1H, MRPL16, B3GNT2, IL1R1, EIF3J, ENSG00000266955, ARL17A, GCC2, GATM, ENSG00000234692, CECR3,
ASB4, TMEM217, LRATD1, AL512380.2, MYO9B, PKMP3, DDX19A, IRF2BP2, KDM5C, GEMIN6, RRP8, SNHG8, PPP6R2, DLGAP4-AS1, NKIRAS2, DHCR24, NR2F2, MST1, REG4, LOC101929270, NUP62, CCNYL2, TRAPPC10, PAN3, BAG5,
CALB1, HYLS1, TFPT, KAT5, ENSG00000279827, GDAP1, ZNF747, AL450344.3, BCAR1, SNORA80B, AMPD1, MTBP, MFSD6, DENND6B, NUDT8, ZNF641, ENSG00000254635, ADGRL3, ENSG00000270866, UBR1, ERLIN2, SEMA6A, KLHDC8B, VPS51, DYNC1H1,
LMF1-AS1, MYLK2, PHF6, SIPA1, DZIP1L, POLG-DT, ENSG00000256030, ENSG00000170919, BRIP1, TMEM245, TMEM260, ENSG00000283402, PPARGC1B, AK9, PDE4C, RNASEK-C17orf49, MBNL3, AL158152.2, FLT3LG, TRMT11, FIRRM, PLEKHB2, POLR2C, CHURC1, HBP1,
KAT2B, ENSG00000267676, ITK, CLDN4, LGR4, AF111167.1, ENSG00000260641, AL592146.1, PYM1, PIP5K1A, CDC42SE2, ENSG00000250362, DGKB, L3HYPDH, GCA, ZBTB43, CNTN6, EPCIP-AS1, ANKRD29, LMOD3, OSER1, TUBD1, RBM39, EIF4E1B, POM121,
WDR36, PEAK1, AC004160.1, ENSG00000214772, HELZ2, CLSTN2, FGF9, VPS52, ENSG00000279781, FRRS1, RCL1, LYSMD1, UBXN7-AS1, HHAT, TOMM22, TMEM147, LINC01372, CXCL2, FGF8, ANKRD34A, DUSP5, CPTP, CYP4A11, TYW5, SLC25A36,
IRAK2, RNA5SP390, MROH8, KLHL25P1, PEX6, ENSG00000258539, RNY3, SETDB2, CCDC102B, FLNA, NDOR1, UNC13D, ENSG00000255471, F12, ATP4A, CASC11, ADD3-AS1, ENSG00000282995, PPP2R3A, FXYD6-FXYD2, RINT1, UTP23, ENSG00000268173, ZNF175, LIN7C,
ENSG00000249738, ST20-MTHFS, ENSG00000281311, SATB2-AS1, ENSG00000256164, MDH1B, TMEM11-DT, ENSG00000283108, PDX1, METTL6, NUDT18, ARHGAP27, AL591845.1, CDIP1, HSPA4, ENSG00000273537, RPS8, BBX, PCBD1, SERPINE1, NEXN, RNF168, NEK11, OSCP1, CPNE8,
ENSG00000196605, KBTBD4, RPL36, TM9SF4, LSM5, UBAC1, MACROH2A1, ZNF616, ABL1, WNT2B, ZBTB40, CHSY1, CTU2, ARID4A, BCCIP, TRMT10A, EPHB3, CWF19L1, MIR638, ENSG00000241456, ATG14, AC104534.1, STIM1-AS1, GABRE, EVA1A,
ENSG00000259750, ARHGAP28, HSP90B1, ENSG00000273106, CEP112, VAV2, ENSG00000279273, TFDP2, CBX3, KNCN, LIMS1, PRR29, PANK4, PLEKHA6, AL606537.1, ENSG00000235857, NDUFB7, BAZ1A, LINC02593, AL356859.1, NVL, TRIM55, CBX3P2, ENSG00000259115, AURKB,
BST1, MAPK14, FBXL8, VPS25, ENSG00000260498, ENSG00000233108, ENSG00000225205, SIRAL2, LSM4, LRRC47, ENSG00000280400, EXO1, AC026803.2, ENSG00000228404, TMEM147-AS1, WDCP, SNORA78, DHRS3, AP005137.2, BMP7, TUT7, ENSG00000224361, AC099508.1, SPINT2, GEMIN5,
AK2, CRELD2, DNA2, DUSP6, ZNF474, DVL1, MRPL18, SPRED1, SMAD9, PRUNE2, ENSG00000257139, ACAD9, MKLN1-AS, PLEKHH2, ENSG00000279539, RAI1, MDGA1, ENSG00000228956, DPH5, AC048341.2, NUP98, ZGPAT, CDCA4, EOLA1-DT, KATNBL1P1,
ZNF300, AC091564.6, RPL37P19, PTCD2, ENSG00000276784, DTWD2, XKR9, ZNF675, ENSG00000225969, FAM240C, TRA2B, ENSG00000253623, AP001107.5, WAPL, ENSG00000261147, ACTR3B, TTN, LRRC51, EDEM1, RNF6, HSPH1, EPB41L1, ENSG00000224933, AC005519.1, ADAM23,
UQCC5, LRRC14, RPL38, MAP3K2, SLC16A7, ARMC7, YIPF5, AC112907.3, SNHG17, KIF2C, POU2F2, EMSY, CCT6B, AC016588.2, AC027801.3, MINCR, SLC12A6, LSM6, ARHGAP19, CHST10, PON2, LCT-AS1, TAF4, COA7, PSMB7,
GFM2, MIR6775, RPUSD2, HOOK2, MRPL15, CYC1, SLC12A2-DT, LINC02798, ENSG00000224235, C14orf132, FLRT3, SBF2, ENSG00000283580, H1-9P, CALCOCO1, ENSG00000277916, ZDHHC5, MBD1, PDCD2L, TET2, YARS1, ENSG00000225398, UTS2B, CTNS, MOAP1,
TRGV9, AC053503.5, SGF29, SLC19A3, TMEM248, TMEM263, SBDSP1, MKS1, CDON, CMTR2, SLC24A3, BRMS1L, ENSG00000239944, NYAP1, CEP70, PURG, CDKN2B-AS1, MIR760, DYRK2, ZNF45, ZNF341-AS1, AKAP1-DT, TWIST1, ENSG00000280303, NDUFA1,
TRIM33, MRAS, NTMT1, SNTB1, BCAP31, ZPR1, ZNF281, TMEM208, ATXN1L, CCDC160, KNTC1, XAB2, AC015813.1, E2F1, CENPO, LINC02762, HMGXB3, ADGRF5P1, DLST, ENSG00000259251, ACER2, USP5, TP53RK, ENSG00000240790, MAP3K1,
CLEC2D, DDX6, ZNF354B, FAM174C, NACC2, MT-TE, ZNF148, Z93930.2, STK32A, LIMK1, NDFIP1, ZNF85, GGTA1, LOC100130548, GINS2, ULK1, ENSG00000267059, FAM13A, RBP1, ENSG00000243347, BCRP2, FGFR1, ZNF623, URB1, ZBTB34,
ZMAT1, FOXD1, MRPL42, RHOT1, TSTD3, METTL23, SLC4A3, FHOD1, CROCCP2, ENSG00000120341, ERMN, ENSG00000267334, UBE3C, FOXD3, LOC127814295, SMCR8, ZNF226, RAB11A, P3H4, ZNF284, ENSG00000264845, FADS3, RBM38, NDST3, PDK2,
EMC9, NRN1L, MRTO4, TIGD2, TTC38, SRPK2, SLA, MICU2, OS9, NCAPH2, LOC124903031, AC092171.4, ENSG00000261067, ENSG00000228265, CARHSP1-DT, CCL2, PPARG, TMEM233, CHRM1-AS1, ENSG00000230866, ENSG00000261727, ELL2, ENSG00000277524, LINC01091, TPT1,
PPFIBP1, ENSG00000273167, ENSG00000258186, SAP30-DT, NFXL1, MIR3939, SNX30-DT, HSF2BP, AC011466.1, IQANK1, ENSG00000263884, GREB1L-DT, TOMM40L, RN7SL346P, BARHL1, AC073896.4, CIZ1, UBE2F-SCLY, FAM120AOS, U2SURP, ITGB1-DT, HS3ST3B1, OMA1, SOX11, IFTAP,
C17orf58, AC006483.2, IDH3A, VPS33A, COQ4, ABCA4, EHD2, TSEN54, KANK1, LOC105376060, COPS4, R3HCC1, DUSP13B, NMNAT1, SH3GL1, PRDX6, YBEY, MIR1224, LINC03051, COL9A3, GDF6, DGKD, C3orf80, ENSG00000279378, GMEB2,
ANG, LOC101927609, MIR99AHG, ENSG00000248121, VIRMA-DT, ZNF620, CHRNA1, NICOL1, GRHL1, EMC1, NUP205, COMMD2, SLCO5A1, RRP1B, WDSUB1, PC, ENSG00000275674, NPAS1, DNAJB6, AC023790.2, ENSG00000253884, AKAP12, ARFGAP3, ACP6, LINC01950,
SEPTIN5, ENSG00000265897, ENSG00000249209, TFDP1, PIK3C2B, ENSG00000268889, AL162595.2, TRGV10, CHCHD6, AL049840.5, RNGTT, ENSG00000004866, AC008764.7, SMIM14-DT, PDE6D, RBM15B, ENSG00000260657, NAA40, DDHD1-DT, RHBDF1, ABI2, UBR2, DBR1, LINC01635, DMAC2L,
LINC01762, PSMF1, POLR3C, PXK, FREM1, ACVRL1, IRAG1-AS1, SYT8, RBM27-POU4F3, ENSG00000277830, ENSG00000156273, NKAP, BANF1, ARHGEF10L, ENSG00000122043, ENSG00000130703, AP000640.1, AL021393.1, ULK4, RSPO2, SRA1, SEC31B, MIR6821, RHOU, ENSG00000230287,
OTX1, MIR616, SULF1, NEMP1, CCN1, DOP1A, VPS39, APP, ENSG00000232983, FAM168A, SIN3A, ENSG00000260735, ENSG00000236352, TXLNB, RHNO1, RNF130, MAX, GNAS, HOXD8, BNIP1, AC023051.1, PRDX5, ZSWIM6, RCAN2, CCDC87,
PIKFYVE, CHST4, UCHL1, TBL2, AL445490.1, MFAP4, SPATA2, ENSG00000274934, WDR12, CBX5, DBP, ENSG00000261220, ENSG00000255508, UTP11, PMPCB, BRD3, PPP1R35-AS1, SEC24D, AC005757.1, HAUS4, NFKBIL1, SLC17A5, AHSA2P, CLDN9, ENSG00000250938,
KIAA1671-AS1, DPY19L3-DT, AC051619.8, ENSG00000268870, ENSG00000145075, RPL23, ENSG00000229666, KCNH6, RPP25L, GGA1, VPS13B, INTU, ANGEL1, MAPKBP1, SSB, ANAPC5, ENSG00000230647, WFDC13, EEIG2, FOSL2, PTH2R, ZNF528-AS1, AC007881.3, SNORD35B, MAN2B2,
CNOT2, FGFR1OP2, KHSRP, PROSER3, LINC03002, ENSG00000260714, CCDC97, ZNF609, SRBD1, LRRC30, AL160291.1, KLF13, DNAJB12, MIR3928, EID2, CRK, AC004771.3, RIMOC1, RAD54L, ENSG00000237352, CRPPA-AS1, LINC03133, ENSG00000188185, SFMBT1, GPR158,
HSD17B1-AS1, ZNF506, ASAP1, GRAMD1C, NPEPPSP1, NTNG1, SUGT1-DT, PER1, ODAD4, ENSG00000282988, PTGES3L-AARSD1, MPHOSPH10, GAPDHP51, PTK7, SLC24A3-AS1, FBXO6, SAP130, ENTR1, SOX9-AS1, NCKAP5-AS2, TELO2, ENSG00000229766, MKLN1, NDUFAB1, ANKS1B,
ACKR3, STXBP5L, USP7, ACSS1, LOC100128079, ANXA2R, ENSG00000235121, STX5-DT, MIR148B, TMT1B, ENSG00000276680, GPR157, SETDB1, CDC42EP1, ENSG00000233396, FXYD6-AS1, CELF1, FBLN5, ENSG00000272896, ZBED8L, ENSG00000244286, HTR5A, RFX1, TRIM2, TRAPPC4,
TERF2, IPO7, ENSG00000224616, TRAPPC9, GTF2IRD1, HTRA2, CSNK1G1, GARNL3, LINC01915, REL, ENSG00000234967, AAMP, ST7-OT4, ZNF593, PXN, RNU6-2, SYT6, PTPRD, CDC25B, POFUT4, CLPTM1, TSC22D1, NET1, CYTH3, SLC39A11,
EHMT1, B3GALNT2, TUSC1, EGR1, GLIS1, FLII, HINT1, SALL3, AGO1, COPS7A, NDST4, TIMM23, SYNRG, SIVA1, SLC25A26, TMEM120B, CACTIN, DMD, ENSG00000261832, ENSG00000263013, ZNF251, NEDD4, F13A1, AMBRA1, EIF3I,
RNU6-494P, ENSG00000206145, DMTF1, ART3, MIR1302-3, IDI1, ZNF780B, DCK, ZNF169, ZNF212, ENSG00000282836, LPAR3, SIRT2, CMC4, NUCB2, LOC644909, HTR3E, UGGT2, DDX1, TCP11L2, CAST, ENSG00000268790, CNGA4, BMP4, AC034102.6,
FGD6, ISOC1, AC245014.3, IFRD2, ENSG00000253912, TMEM184C, DCDC1, AC011731.1, EMX2, ARPP19, GNRHR2, PCDHB9, ENSG00000151067, EPHA5-AS1, CNEP1R1, PCNX3, DNAJC30, HOXA4, ZNF276, RPL8, NDUFAF1, CASC2, CDK6, TRADD, RPL7L1,
AC008993.3, BRMS1, MTG1, ST20, TSLIG3B, SUPT16H, MYCL-AS1, SAMD4B, SERINC1, ECT2, ATMIN, MUC12-AS1, PRH1, POLG, AP006621.1, RNU6-263P, NATD1, NCAM1-AS2, BTK, SH3GLB1, ENSG00000255121, PTOV1, ALG1L2, SNHG16, FOXN3-AS1,
AGPAT1, PGGT1B, ENSG00000269038, TRD-AS1, TRAPPC8, MIR3189, STRBP, SP3, NEO1, INKA1, NUCLEOLIN, SUCLA2, HIPK3, ENSG00000258674, ENSG00000260729, AC092436.3, EEF1A1P25, BAHCC1, CEP290, COQ10A, SEPTIN7, L3MBTL3, ANAPC7, SNHG15, EIF2D,
ZSWIM4, NCAPG, HMGA2, ENSG00000278215, LOC124900285, MXD4, ENSG00000175170, HSD17B6, MYO5B, LRRC17, DCUN1D3, NPRL3, PRRC2C, SLC14A1, KIFC1, NAV2, ZBTB6, ENSG00000269476, SYPL1, ENSG00000258457, SFT2D1, PRR14, KANSL1, MAPK1IP1L, TCEA1,
MRPS28, IRF2BPL, HGSNAT, AC023389.1, ENSG00000270435, TRIM59-IFT80, ING3, ENSG00000260249, SRD5A3-AS1, PACSIN2, CYB5R4, FRG1-DT, AREG, AL672277.1, TMBIM1, ANKZF1, CIAO1, PAF1, ENSG00000228288, AC138466.1, ENSG00000258380, WDR86-AS1, AC022916.1, ANXA11, TCF4,
GRPR, CEBPB-AS1, LOC101928844, THSD4, IGSF9B, INSYN2A, ADCK1, TIMM13, CDK7, SERINC3, MAT2A, SUZ12, AP000692.2, RBBP5, ENSG00000177173, PDSS2, SUB1, ST6GALNAC6, PRKACB, MRPL19, NBEAL1, SNORD59A, SLC38A7, LYSMD4, UBALD1,
ZMYND19, ENSG00000248503, CHL1, FXR2, KIAA0513, AP005264.1, LINC00921, PRRC2A, LOC124904154, SSTR5-AS1, FARS2, ENSG00000231584, LAMTOR3, RMND5B, ENSG00000277460, RSBN1, MAPK6-DT, EIF4G3, ENSG00000228327, RNU6-1177P, HCFC2, LAMC1, SLC35B1, MEIG1, ENSG00000267750,
ENSG00000277041, PMS2CL, TPST2, TVP23B, DDHD1, ABHD3, AC087257.1, HDAC7, MIR4645, OTUD7B, DENR, CAB39, AC004854.2, ANKRD46, CENPBD1P, CYGB, RGS17, EPAS1, DCPH1, C10orf90, SMAP1, AC099343.2, AC109347.2, AC079313.2, DDX56,
TCF20, RALGDS, FRMPD1, LOC124903931, ATP6AP2, CIPC, MRPS5, NDFIP2-AS1, MIR6500, CCDC24, C9orf78, IRAK1, SYTL2, VMA12, LOC124902629, ORMDL3, ENSG00000239445, DNPH1, CXorf38, CCDC34, CKAP2L, GALNT2, LINC02458, ENSG00000260352, NDRG2,
MAPKAPK2, ZNF839, AC243547.2, MRPL27, TNRC18, ENSG00000260519, WEE2-AS1, PARP2, PALM2AKAP2-AS1, ZNF552, GPANK1, PITX3, ASIC1, GTF3C1, FKTN-AS1, AC131254.2, GULP1, COX16, RELT, CASP8, HYPK, OLFML2B, MORN1, CTBP2, KIF26B,
LINC02346, MT-TR, BET1, C1QA, AL359711.2, AC090948.2, THAP7-AS1, AC009812.1, LINC01426, RPS25, ABCC9, ERCC5, ENSG00000233806, RNU4-29P, LOXL2-AS1, ZSCAN18, PALM, BRSK1, APLP2, TNFAIP2, BST2, LOC100421336, KCNIP2, KCTD9, ENSG00000279227,
MAGEH1, RBPJL, AL645939.4, ENSG00000258691, MICU1, RAB18, ENSG00000255085, C1orf52, CNKSR3, SSBP2, RC3H2, AGK-DT, AC233992.3, CDKN2D, GLRB, INSM1, TTC7A, COQ9, NAPEPLD, NKX2-1, HSPE1-MOB4, SRI, EXT2, MTFR2, ATXN7L3,
DOLPP1, SCARNA13, FBF1, RPLP0, IPPK, ZEB2-AS1, LEPROT, RAB9A, NSMCE1-DT, SERPINB8, RNU6ATAC, SENP6, PDXDC2P-NPIPB14P, EEF1A1, EME2, AL445685.1, PITX2, TIPARP, BAIAP2, AFAP1, NTHL1, AL732314.6, PLEKHD1, ENSG00000248668, DNER,
AC005332.4, ENSG00000255992, MIR3153, SESN2, SMG6, HAUS5-DT, ARID5A, GRIN2B, MIR33B, ENSG00000272086, TMBIM6, LINC01410, HEBP1, PLEKHH1, EVA1B, PAK2, RALGPS2, ENSG00000267191, UCHL5, CCT4, PIP4K2B, ENSG00000254779, ENSG00000264300, IGSF9, SULT2B1,
RPL21P25, RPL24, KATNB1, PABPC5-AS1, SCARA5, FANCE, RCOR1, MAP1LC3B2, CPT1C, COPS2, PRR14L, ENSG00000283138, CYCS, TRIM65, C9orf163, AL137798.1, RCOR2, ALDH6A1, GABPB2, RNF103-CHMP3, HOMER3, LOC124900476, DNM3, LINC02453, C1RL,
UEVLD, ZCCHC7, HK2, LARP7, ENSG00000279711, ZNF214, PHC2, JAZF1, MRPL39, TAB3, ABCC10, CFAP298-TCP10L, TEX264, LOC107984851, CASZ1, ARHGAP26, RSRC1, PLEKHA8P1, PAX3, ISL1, SLK, ARHGEF39, SUGT1P4-STRA6LP-CCDC180, NELL1, MAGI1,
HSPA1B, GALNT11, ZNF7, TMEM272, RBFOX2, SNX7, BIN3, ZNF790, FAM117A, LOC105369147, DDB2, ENSG00000249930, JUN, WDR81, HSPA8, TOMM40, MANBAL, AC084864.1, ITGB2, WWC2-AS1, SEMA6D, TP73-AS2, FHIP2A, SELENOTP2, SLC30A6-DT,
SKIL, DGCR6L, MIR4512, NEK8, BID, DLG3, ZNF689, TMED7, ENSG00000260870, SIPA1L3, ABR, GCDH, CCDC86, FN1, AC098934.4, LAMTOR5-AS1, ZNF568, NDUFB11, ENSG00000281126, ENSG00000253865, ENSG00000237557, C1QTNF1, FANCL, DEXI, SMYD3,
TFF3, ENSG00000256500, PSMC5, CCDC178, PDIA4, PRR7, RAPSN, RNA5SP429, AC022613.2, KREMEN2, ENSG00000152926, ZBTB18, ENSG00000245112, LINC03013, WRAP53, MAN1A2, TSPOAP1-AS1, TRMO, RXYLT1, FBXW7, MACO1, YWHAH, SRSF5, ENSG00000213204, TJAP1,
NDUFB6, DYNLL1, ARPC1B, PXYLP1, DENND5B-AS1, TRIM32, ARSG, DUSP1, KRI1, HILPDA, CLASP1, LOC105370047, CNPY4, ENSG00000224505, ABCG4, SHC4, STEEP1, TNFSF13, GOLGA7, HNRNPAB, ANP32E, ZCCHC2, AC083843.2, KRTAP1-3, LOC105371240,
ENSG00000256407, SLC29A1, POLD4, KLHL20, ENSG00000269403, SBNO1-AS1, ITSN2, ANKRD13B, POMGNT1, LETMD1, ST3GAL1, GXYLT2, EIF3H, RNPC3, FCHO2, GPR108, AMOTL1, ITM2C, CSDC2, PPIL4, XXYLT1, AL390066.1, ENSG00000270504, MTMR4, SLC35A3,
TMEM127, ZNF559, TOP2B, SNAI1, DYNLT2B, MAML1, DEPDC1, ENSG00000228814, CORO7-PAM16, ENSG00000257921, SCRN3, CAMK4, FAM167A-AS1, RBM22, AC005736.2, MIR3684, AC139149.1, TMEM167A, COPB2, ZNF224, SPATA20, NKTR, GTF3A, REPS2, ENSG00000269811,
TSPOAP1, ENSG00000258569, IQCN, GINS3, PRR5L, RAB11FIP3, MMP28, MCM9, APOOL, ENPP3, ARNT, PACRGL, TAF7, BCKDHB, FER1L6-AS1, CPED1, GANC, WASF2, LNP1, ZNF528, MMP3, AP001267.2, TMSB4XP4, PRKAG2-AS2, RPL21P122,
KIAA0930, SLC25A32, USP38, PLXND1, ETFRF1, PRKAA2, PNPLA7, ENSG00000254367, TGDS, ZNF667, GIPC2, WRAP73, SLC30A3, MAEA, ZNF302, GAL3ST4, PCOLCE, AC003102.1, DCUN1D2, TRERF1, AL591222.1, LLGL2, GADD45G, TTI2, AC008608.2,
AAK1, HDHD5-AS1, ADK, RAB3IL1, ACOT9, ENSG00000229473, FAM204A, KANK2, LOC105373440, CCM2, ENSG00000277444, AC110285.6, SH2D5, ZNF48, IMMP1L, KLHL8, SCCPDH, AL391863.2, TBL1XR1, AQR, KCNJ2-AS1, MLLT10, NREPP1, CA2, B3GALT2,
ENSG00000281039, FAM86C2P, AC068205.1, HERC2P2, DNAJC11, ENSG00000271200, CDC42, CDC42BPB, UNKL-AS1, BMI1, AC105137.2, TBPL1, INPP5K, KLF5, NRN1, TUBB2A, CCNT2, UBAP2, SNORD54, MAPK8IP3, PNP, STKLD1, PCOLCE-AS1, DUSP16, ZC3H3,
STC2, JAG1, SDHB, TAF1A-AS1, ELN, MAPT, TFIP11, ETV6, VWA5B2, TSPAN19, BPHL, ENSG00000260650, EGLN3, EPS8L1, ENSG00000272192, BRD4, ENSG00000263809, CCN5, PHB1, ADCY3, AL080276.2, RNU4-63P, PCBP4, GLRA1, CELF3,
LCOR, LZIC, MT-TG, SEMA4A, QKI, RER1, ARHGAP5, LRGUK, ENSG00000234509, ENSG00000270673, FBXO28, C5orf34, ENSG00000259943, ENSG00000258311, GTF3C6, SZRD1, LRTM1, DYNC2I2, CHID1, IGFBP3, SLC7A11, TEX14, TMEM150A, AC087623.2, SLC75A1,
QPCTL, ENSG00000279925, LRP4-AS1, TMED7-TICAM2, PIH1D2, CITED2, RELL2, DHX16, BEND4, PTPRE, C3orf49, GPR27, ICMT-DT, ENSG00000202360, DLGAP5, CHRNA6, PPM1M, AL049541.1, AC018761.2, HACE1, ENSG00000254610, DNAJB14, LINC00471, LINC00662, KDM1B,
PLCE1, MACROD2-IT1, ZNF429, SSBP3, AC134349.1, AC010280.1, SERTAD1, ISCA2, NEIL1, ENSG00000225039, METTL27, DOCK9, TRIM4, OSGEPL1, PTCD1, ATRX, KNL1, PTPN13, TRGV7, CCDC61, FAM169A, MRPS18C, DYNC2I1, ARHGEF6, SYN1,
ENSG00000174495, ACTN1, LOC124904613, SLX4IP, DYNC1I2, TPI1, MAP3K7, MELTF, ADGRV1, C18orf32, KLC1, PGAP3, POMT2, RBM41, ENSG00000229539, GOLM2, ENSG00000250339, AARS2, MYOG, ENSG00000244036, MIR4268, SSNA1, WDFY1, ARHGAP45, EEF1G,
CUX1, POLR3F, LOC124901405, DIO2, CNTN5, FKBP2, TLCD1, ENSG00000267144, ATP13A3, RRP36, UFSP1, TAB2, LMTK2, EXD3, CSRP1-AS1, THOC7, LRRC59, MEX3A, GOT1, ZDHHC23, PSMA1, GPT, AP3S2, TMEM185B, TMEM53,
AC024267.6, GPATCH2, TXNIP, NDRG1, AL031665.2, CLASP2, RASSF1-AS1, PLPP1, SLC27A3, CRYZL1, ZBTB33, AC090457.1, CEP128, ADAMTS6, PHF10, SERTAD3-AS1, LGALS1, ENSG00000225727, AVIL, AL442128.2, ENSG00000233275, ENSG00000273721, SLC35A4, HAS2, BCL11A,
ADAP1, LOC105370777, ARF3, NAALADL2, SLC35E2B, CNIH3-AS2, AF233439.2, HAUS2, BEST3, LOC101927690, GYS1, NECAP2, TUBGCP3, LY6S-AS1, HOXA3, ITIH4, CLIP1, TMEM105, ZMYM3, NCKAP5L, AZIN1, COL14A1, MRPL2, ENSG00000267552, ENSG00000261485,
MIR5587, ENSG00000267228, IL1RAP, PBRM1, BLOC1S5-TXNDC5, DICER1, CEP104, MCPH1, ABI3BP, MPIG6B, CCDC57, RNU4-2, ENSG00000225513, SLC16A11, CAMLG, RN7SK, NFKBIB, ENSG00000231072, EIF2B5, NUDT1, FERMT3, ADIPOR1, DUSP15, DNAH17, LCA5L,
SORL1, FRMD4B, DDX11, SLC7A6, RAB26, EBF1, LOC124900452, H3C6, MND1, BRAP, UBE2V2, TMEM177, CYS1, STAM2, PHLDB2, LINC00886, SYVN1, LRRC9, ENSG00000250343, RMP24P1, PSMB3, CDK5R2, DNAI7, LOC100419318, CALD1
